Regulon: AT1G72740 binding targets (part 2 of 2)
Species: Arabidopsis thaliana
Database: Plant Cistrome DAP-seq (O'Malley et al. 2016)
Family: MYBrelated
Product: Homeodomain-like/winged-helix DNA-binding family protein
GEO sample: GSM1925491
Assay: DAP-seq on PCR-amplified, unmethylated leaf genomic DNA
Peaks: 17802
Target rule: peak summit from 1,000 bp upstream to 200 bp downstream of the gene start

Genes with a peak near their start, continued:
AT4G09890, AT4G09930, AT4G09965, AT4G10000, AT4G10030, AT4G10080, AT4G10190, AT4G10200, AT4G10260, AT4G10300, AT4G10320, AT4G10390, AT4G10410, AT4G10450, AT4G10510, AT4G10596, AT4G10620, AT4G10650, AT4G10660, AT4G10680, AT4G10695, AT4G10700, AT4G10740, AT4G10750, AT4G10780,
AT4G10790, AT4G10800, AT4G10925, AT4G10970, AT4G11020, AT4G11160, AT4G11190, AT4G11340, AT4G11400, AT4G11430, AT4G11580, AT4G11590, AT4G11630, AT4G11730, AT4G11950, AT4G11990, AT4G12050, AT4G12090, AT4G12100, AT4G12115, AT4G12210, AT4G12240, AT4G12290, AT4G12334, AT4G12370,
AT4G12432, AT4G12530, AT4G12540, AT4G12580, AT4G12590, AT4G12600, AT4G12700, AT4G12750, AT4G12760, AT4G12790, AT4G12810, AT4G12830, AT4G12840, AT4G12850, AT4G13160, AT4G13190, AT4G13495, AT4G13575, AT4G13580, AT4G13615, AT4G13620, AT4G13760, AT4G13780, AT4G13820, AT4G13860,
AT4G13960, AT4G14000, AT4G14050, AT4G14090, AT4G14096, AT4G14103, AT4G14104, AT4G14105, AT4G14120, AT4G14145, AT4G14165, AT4G14170, AT4G14200, AT4G14226, AT4G14250, AT4G14251, AT4G14290, AT4G14300, AT4G14315, AT4G14320, AT4G14330, AT4G14342, AT4G14345, AT4G14368, AT4G14500,
AT4G14530, AT4G14840, AT4G15000, AT4G15010, AT4G15020, AT4G15160, AT4G15165, AT4G15260, AT4G15450, AT4G15460, AT4G15640, AT4G15650, AT4G15670, AT4G15710, AT4G15765, AT4G15770, AT4G15775, AT4G15810, AT4G15820, AT4G15940, AT4G15955, AT4G16030, AT4G16045, AT4G16070, AT4G16105,
AT4G16141, AT4G16162, AT4G16165, AT4G16200, AT4G16430, AT4G16447, AT4G16550, AT4G16650, AT4G16710, AT4G16720, AT4G16745, AT4G16765, AT4G16835, AT4G16920, AT4G17080, AT4G17200, AT4G17270, AT4G17390, AT4G17410, AT4G17430, AT4G17440, AT4G17483, AT4G17610, AT4G17616, AT4G17660,
AT4G17700, AT4G17740, AT4G17960, AT4G17990, AT4G18100, AT4G18110, AT4G18280, AT4G18300, AT4G18330, AT4G18372, AT4G18375, AT4G18395, AT4G18440, AT4G18540, AT4G18570, AT4G18590, AT4G18593, AT4G18720, AT4G18820, AT4G18870, AT4G18900, AT4G18905, AT4G18930, AT4G19070, AT4G19160,
AT4G19360, AT4G19400, AT4G19610, AT4G19730, AT4G19865, AT4G19980, AT4G20006, AT4G20080, AT4G20100, AT4G20115, AT4G20330, AT4G20340, AT4G20420, AT4G20480, AT4G20810, AT4G20820, AT4G20920, AT4G20930, AT4G20980, AT4G21010, AT4G21020, AT4G21105, AT4G21140, AT4G21620, AT4G21720,
AT4G21865, AT4G21902, AT4G21950, AT4G22165, AT4G22170, AT4G22180, AT4G22190, AT4G22320, AT4G22350, AT4G22380, AT4G22485, AT4G22610, AT4G22660, AT4G22666, AT4G22785, AT4G22800, AT4G22810, AT4G22870, AT4G22900, AT4G22980, AT4G23103, AT4G23205, AT4G23370, AT4G23493, AT4G23530,
AT4G23540, AT4G23620, AT4G23880, AT4G23882, AT4G23885, AT4G23960, AT4G24300, AT4G24310, AT4G24420, AT4G24550, AT4G24630, AT4G24760, AT4G24805, AT4G24930, AT4G25070, AT4G25210, AT4G25710, AT4G25730, AT4G25890, AT4G25900, AT4G25930, AT4G26040, AT4G26170, AT4G26220, AT4G26225,
AT4G26230, AT4G26280, AT4G26350, AT4G26380, AT4G26450, AT4G26460, AT4G26480, AT4G26600, AT4G26650, AT4G26680, AT4G26730, AT4G26770, AT4G26795, AT4G26800, AT4G26830, AT4G26880, AT4G26965, AT4G26980, AT4G27090, AT4G27100, AT4G27340, AT4G27395, AT4G27400, AT4G27415, AT4G27435,
AT4G27480, AT4G27620, AT4G27640, AT4G27680, AT4G27740, AT4G27875, AT4G28380, AT4G28397, AT4G28440, AT4G28652, AT4G28690, AT4G28940, AT4G29020, AT4G29100, AT4G29390, AT4G29400, AT4G29410, AT4G29415, AT4G29420, AT4G29590, AT4G29600, AT4G29630, AT4G29760, AT4G29870, AT4G29970,
AT4G30000, AT4G30010, AT4G30260, AT4G30310, AT4G30640, AT4G30750, AT4G30760, AT4G30800, AT4G30825, AT4G30840, AT4G30845, AT4G30872, AT4G30900, AT4G30910, AT4G30970, AT4G30975, AT4G31040, AT4G31050, AT4G31130, AT4G31136, AT4G31150, AT4G31170, AT4G31180, AT4G31350, AT4G31360,
AT4G31440, AT4G31520, AT4G31530, AT4G31930, AT4G31985, AT4G32230, AT4G32240, AT4G32360, AT4G32390, AT4G32470, AT4G32475, AT4G32610, AT4G32620, AT4G32670, AT4G32750, AT4G32760, AT4G32765, AT4G32800, AT4G32920, AT4G32990, AT4G33060, AT4G33100, AT4G33110, AT4G33130, AT4G33280,
AT4G33400, AT4G33500, AT4G33710, AT4G33730, AT4G33900, AT4G33905, AT4G33910, AT4G33920, AT4G34215, AT4G34265, AT4G34360, AT4G34412, AT4G34419, AT4G34630, AT4G34660, AT4G34670, AT4G34800, AT4G34880, AT4G35120, AT4G35500, AT4G35510, AT4G35519, AT4G35589, AT4G35655, AT4G35680,
AT4G35720, AT4G35785, AT4G35810, AT4G35837, AT4G35840, AT4G35870, AT4G35880, AT4G35910, AT4G35940, AT4G35980, AT4G36032, AT4G36170, AT4G36270, AT4G36470, AT4G36560, AT4G36610, AT4G36680, AT4G36750, AT4G36808, AT4G36850, AT4G36960, AT4G36980, AT4G37020, AT4G37090, AT4G37100,
AT4G37110, AT4G37130, AT4G37210, AT4G37440, AT4G37608, AT4G37820, AT4G37860, AT4G38070, AT4G38120, AT4G38340, AT4G38760, AT4G38780, AT4G38781, AT4G38790, AT4G38870, AT4G38932, AT4G38940, AT4G38980, AT4G39160, AT4G39200, AT4G39280, AT4G39361, AT4G39363, AT4G39364, AT4G39366,
AT4G39404, AT4G39470, AT4G39615, AT4G39672, AT4G39680, AT4G39690, AT4G39745, AT4G39750, AT4G39753, AT4G39756, AT4G39810, AT4G39838, AT4G39880, AT4G40042, AT5G01020, AT5G01090, AT5G01120, AT5G01175, AT5G01215, AT5G01230, AT5G01250, AT5G01260, AT5G01290, AT5G01350, AT5G01420,
AT5G01460, AT5G01590, AT5G01595, AT5G01734, AT5G01740, AT5G01870, AT5G01881, AT5G01910, AT5G01950, AT5G02050, AT5G02060, AT5G02160, AT5G02520, AT5G02530, AT5G02610, AT5G02740, AT5G02760, AT5G02811, AT5G02815, AT5G02850, AT5G02860, AT5G02870, AT5G02890, AT5G02920, AT5G02930,
AT5G02960, AT5G02970, AT5G02990, AT5G03000, AT5G03090, AT5G03220, AT5G03230, AT5G03250, AT5G03380, AT5G03445, AT5G03460, AT5G03545, AT5G03640, AT5G03705, AT5G03710, AT5G03750, AT5G03775, AT5G03850, AT5G03880, AT5G03970, AT5G03980, AT5G04238, AT5G04310, AT5G04320, AT5G04350,
AT5G04440, AT5G04600, AT5G04610, AT5G04700, AT5G04970, AT5G05010, AT5G05050, AT5G05113, AT5G05120, AT5G05130, AT5G05140, AT5G05240, AT5G05330, AT5G05640, AT5G05657, AT5G05670, AT5G05720, AT5G05960, AT5G05990, AT5G06010, AT5G06110, AT5G06120, AT5G06125, AT5G06130, AT5G06165,
AT5G06280, AT5G06430, AT5G06520, AT5G06810, AT5G06940, AT5G07310, AT5G07360, AT5G07400, AT5G07475, AT5G07580, AT5G07620, AT5G07650, AT5G07675, AT5G07710, AT5G07740, AT5G07940, AT5G07970, AT5G07980, AT5G08050, AT5G08075, AT5G08090, AT5G08110, AT5G08310, AT5G08340, AT5G08360,
AT5G08430, AT5G08460, AT5G08535, AT5G08580, AT5G08600, AT5G08670, AT5G08680, AT5G09210, AT5G09280, AT5G09290, AT5G09310, AT5G09340, AT5G09380, AT5G09390, AT5G09430, AT5G09490, AT5G09500, AT5G09700, AT5G09830, AT5G09840, AT5G09880, AT5G09940, AT5G10010, AT5G10020, AT5G10070,
AT5G10080, AT5G10110, AT5G10200, AT5G10504, AT5G10630, AT5G10660, AT5G10700, AT5G11240, AT5G11360, AT5G11370, AT5G11410, AT5G11425, AT5G11430, AT5G11470, AT5G11475, AT5G11500, AT5G11560, AT5G11600, AT5G11850, AT5G11880, AT5G11980, AT5G12100, AT5G12120, AT5G12150, AT5G12220,
AT5G12360, AT5G12470, AT5G12920, AT5G13030, AT5G13100, AT5G13130, AT5G13210, AT5G13225, AT5G13230, AT5G13240, AT5G13250, AT5G13260, AT5G13350, AT5G13430, AT5G13440, AT5G13470, AT5G13520, AT5G13890, AT5G13917, AT5G14050, AT5G14150, AT5G14160, AT5G14240, AT5G14290, AT5G14430,
AT5G14470, AT5G14520, AT5G14730, AT5G14990, AT5G15008, AT5G15010, AT5G15022, AT5G15175, AT5G15200, AT5G15220, AT5G15270, AT5G15500, AT5G15510, AT5G15520, AT5G15550, AT5G15570, AT5G15660, AT5G15670, AT5G15680, AT5G15725, AT5G15750, AT5G15802, AT5G15948, AT5G15950, AT5G16060,
AT5G16090, AT5G16110, AT5G16130, AT5G16160, AT5G16300, AT5G16460, AT5G16470, AT5G16567, AT5G16650, AT5G16680, AT5G16800, AT5G16870, AT5G16880, AT5G16890, AT5G16930, AT5G16960, AT5G17070, AT5G17090, AT5G17100, AT5G17110, AT5G17120, AT5G17440, AT5G17510, AT5G17590, AT5G17660,
AT5G17670, AT5G17720, AT5G17740, AT5G17750, AT5G17930, AT5G18030, AT5G18230, AT5G18255, AT5G18320, AT5G18330, AT5G18370, AT5G18380, AT5G18390, AT5G18475, AT5G18525, AT5G18540, AT5G18630, AT5G18700, AT5G18720, AT5G18760, AT5G18770, AT5G18850, AT5G18880, AT5G18950, AT5G19030,
AT5G19480, AT5G19490, AT5G19500, AT5G19510, AT5G19640, AT5G19670, AT5G19720, AT5G19840, AT5G19870, AT5G19875, AT5G19900, AT5G19970, AT5G20110, AT5G20120, AT5G20160, AT5G20165, AT5G20200, AT5G20220, AT5G20290, AT5G20600, AT5G20610, AT5G20740, AT5G20870, AT5G20890, AT5G21005,
AT5G21050, AT5G21090, AT5G21222, AT5G21910, AT5G22140, AT5G22310, AT5G22320, AT5G22340, AT5G22355, AT5G22400, AT5G22450, AT5G22480, AT5G22545, AT5G22600, AT5G22680, AT5G22690, AT5G22791, AT5G22840, AT5G22870, AT5G23240, AT5G23250, AT5G23340, AT5G23350, AT5G23470, AT5G23535,
AT5G23600, AT5G23680, AT5G23690, AT5G23750, AT5G23900, AT5G23903, AT5G24050, AT5G24070, AT5G24080, AT5G24155, AT5G24190, AT5G24340, AT5G24610, AT5G24640, AT5G24830, AT5G24840, AT5G24940, AT5G25230, AT5G25270, AT5G25290, AT5G25340, AT5G25410, AT5G25440, AT5G25450, AT5G25490,
AT5G25510, AT5G25520, AT5G25550, AT5G25570, AT5G25580, AT5G25757, AT5G25850, AT5G25860, AT5G26010, AT5G26160, AT5G26280, AT5G26360, AT5G26610, AT5G26640, AT5G26680, AT5G26710, AT5G26731, AT5G26770, AT5G26800, AT5G26850, AT5G26990, AT5G27010, AT5G27020, AT5G27110, AT5G27120,
AT5G27220, AT5G27240, AT5G27280, AT5G27290, AT5G27300, AT5G27330, AT5G27340, AT5G27390, AT5G27400, AT5G27410, AT5G27470, AT5G27510, AT5G27560, AT5G27650, AT5G27715, AT5G27850, AT5G27860, AT5G27930, AT5G27967, AT5G27980, AT5G27990, AT5G28060, AT5G28160, AT5G28210, AT5G28465,
AT5G28660, AT5G28740, AT5G28750, AT5G29050, AT5G29070, AT5G29210, AT5G30490, AT5G30495, AT5G32450, AT5G32460, AT5G32613, AT5G33300, AT5G33330, AT5G33370, AT5G33393, AT5G33806, AT5G34828, AT5G35120, AT5G35160, AT5G35230, AT5G35370, AT5G35470, AT5G35530, AT5G35603, AT5G35631,
AT5G35640, AT5G35680, AT5G35688, AT5G35698, AT5G35753, AT5G35760, AT5G35910, AT5G35970, AT5G36100, AT5G36130, AT5G36190, AT5G36228, AT5G36240, AT5G36920, AT5G36930, AT5G37040, AT5G37050, AT5G37130, AT5G37170, AT5G37200, AT5G37230, AT5G37280, AT5G37290, AT5G37351, AT5G37440,
AT5G37485, AT5G37490, AT5G37540, AT5G37550, AT5G37610, AT5G37690, AT5G37710, AT5G37730, AT5G37750, AT5G37760, AT5G37870, AT5G37890, AT5G37900, AT5G37910, AT5G37920, AT5G37930, AT5G38050, AT5G38080, AT5G38090, AT5G38290, AT5G38386, AT5G38390, AT5G38565, AT5G38570, AT5G38720,
AT5G38730, AT5G38790, AT5G38810, AT5G38820, AT5G38840, AT5G38890, AT5G38950, AT5G38960, AT5G38990, AT5G39020, AT5G39080, AT5G39250, AT5G39410, AT5G39430, AT5G39630, AT5G39800, AT5G39870, AT5G39880, AT5G39890, AT5G39900, AT5G40030, AT5G40040, AT5G40090, AT5G40150, AT5G40155,
AT5G40180, AT5G40250, AT5G40275, AT5G40310, AT5G40340, AT5G40400, AT5G40450, AT5G40470, AT5G40490, AT5G40520, AT5G40530, AT5G40630, AT5G40660, AT5G40670, AT5G40710, AT5G40750, AT5G40880, AT5G41020, AT5G41050, AT5G41060, AT5G41100, AT5G41350, AT5G41490, AT5G41500, AT5G41510,
AT5G41530, AT5G41685, AT5G41730, AT5G41760, AT5G41774, AT5G41780, AT5G41870, AT5G41920, AT5G41970, AT5G42050, AT5G42070, AT5G42090, AT5G42092, AT5G42200, AT5G42220, AT5G42223, AT5G42320, AT5G42430, AT5G42490, AT5G42570, AT5G42591, AT5G42670, AT5G42700, AT5G42825, AT5G43140,
AT5G43200, AT5G43210, AT5G43260, AT5G43390, AT5G43410, AT5G43455, AT5G43490, AT5G43520, AT5G43620, AT5G43640, AT5G43690, AT5G43720, AT5G43725, AT5G43730, AT5G43820, AT5G43930, AT5G43960, AT5G44010, AT5G44150, AT5G44220, AT5G44250, AT5G44265, AT5G44270, AT5G44306, AT5G44320,
AT5G44330, AT5G44345, AT5G44350, AT5G44375, AT5G44470, AT5G44540, AT5G44680, AT5G44840, AT5G44850, AT5G44900, AT5G44920, AT5G44970, AT5G44980, AT5G45060, AT5G45120, AT5G45180, AT5G45190, AT5G45360, AT5G45530, AT5G45630, AT5G45640, AT5G45660, AT5G46100, AT5G46105, AT5G46170,
AT5G46270, AT5G46295, AT5G46310, AT5G46440, AT5G46510, AT5G46530, AT5G46550, AT5G46560, AT5G46580, AT5G46710, AT5G46890, AT5G46900, AT5G46910, AT5G47160, AT5G47170, AT5G47210, AT5G47250, AT5G47430, AT5G47435, AT5G47480, AT5G47510, AT5G47690, AT5G47700, AT5G47710, AT5G47790,
AT5G47930, AT5G47980, AT5G48040, AT5G48050, AT5G48205, AT5G48210, AT5G48340, AT5G48370, AT5G48500, AT5G48515, AT5G48530, AT5G48655, AT5G48657, AT5G48660, AT5G48680, AT5G48710, AT5G48860, AT5G49060, AT5G49170, AT5G49200, AT5G49210, AT5G49220, AT5G49250, AT5G49260, AT5G49350,
AT5G49380, AT5G49400, AT5G49430, AT5G49435, AT5G49500, AT5G49560, AT5G49665, AT5G49750, AT5G49920, AT5G49990, AT5G50130, AT5G50220, AT5G50230, AT5G50890, AT5G50900, AT5G50910, AT5G50915, AT5G51000, AT5G51010, AT5G51110, AT5G51170, AT5G51220, AT5G51260, AT5G51300, AT5G51370,
AT5G51390, AT5G51570, AT5G51590, AT5G51620, AT5G51680, AT5G51780, AT5G51845, AT5G51910, AT5G51980, AT5G52070, AT5G52090, AT5G52220, AT5G52490, AT5G52530, AT5G52547, AT5G52620, AT5G52650, AT5G52840, AT5G52880, AT5G52940, AT5G52950, AT5G53048, AT5G53070, AT5G53144, AT5G53150,
AT5G53230, AT5G53240, AT5G53270, AT5G53320, AT5G53330, AT5G53480, AT5G53486, AT5G53490, AT5G53540, AT5G53570, AT5G53588, AT5G53590, AT5G53620, AT5G53635, AT5G53640, AT5G53880, AT5G53960, AT5G53990, AT5G54000, AT5G54100, AT5G54148, AT5G54320, AT5G54365, AT5G54450, AT5G54460,
AT5G54480, AT5G54531, AT5G54660, AT5G54700, AT5G54760, AT5G54780, AT5G54850, AT5G54855, AT5G54880, AT5G54970, AT5G55050, AT5G55110, AT5G55220, AT5G55270, AT5G55450, AT5G55570, AT5G55580, AT5G55600, AT5G55650, AT5G55670, AT5G55720, AT5G55750, AT5G55893, AT5G55980, AT5G56040,
AT5G56140, AT5G56260, AT5G56350, AT5G56369, AT5G56370, AT5G56400, AT5G56410, AT5G56430, AT5G56440, AT5G56560, AT5G56670, AT5G56690, AT5G56700, AT5G56710, AT5G56745, AT5G56810, AT5G56820, AT5G56900, AT5G56940, AT5G57080, AT5G57120, AT5G57200, AT5G57300, AT5G57391, AT5G57460,
AT5G57567, AT5G57570, AT5G57820, AT5G57860, AT5G58005, AT5G58030, AT5G58100, AT5G58200, AT5G58375, AT5G58410, AT5G58420, AT5G58450, AT5G58740, AT5G58980, AT5G58990, AT5G59060, AT5G59070, AT5G59170, AT5G59230, AT5G59240, AT5G59250, AT5G59350, AT5G59385, AT5G59450, AT5G59460,
AT5G59470, AT5G59530, AT5G59540, AT5G59600, AT5G59680, AT5G59850, AT5G59860, AT5G59900, AT5G59945, AT5G60030, AT5G60070, AT5G60130, AT5G60140, AT5G60160, AT5G60285, AT5G60290, AT5G60390, AT5G60470, AT5G60560, AT5G60650, AT5G60670, AT5G60720, AT5G60730, AT5G60750, AT5G60760,
AT5G60930, AT5G60940, AT5G60963, AT5G60964, AT5G60990, AT5G61090, AT5G61220, AT5G61260, AT5G61550, AT5G61670, AT5G61830, AT5G62060, AT5G62150, AT5G62210, AT5G62300, AT5G62400, AT5G62440, AT5G62460, AT5G62510, AT5G62570, AT5G62576, AT5G62580, AT5G62710, AT5G62760, AT5G62830,
AT5G62950, AT5G62970, AT5G63020, AT5G63085, AT5G63120, AT5G63130, AT5G63168, AT5G63225, AT5G63350, AT5G63460, AT5G63550, AT5G63630, AT5G63640, AT5G63830, AT5G63952, AT5G63960, AT5G64120, AT5G64150, AT5G64190, AT5G64395, AT5G64420, AT5G64490, AT5G64500, AT5G64540, AT5G64541,
AT5G64600, AT5G64640, AT5G64670, AT5G64680, AT5G64780, AT5G64790, AT5G64816, AT5G64870, AT5G64880, AT5G65100, AT5G65120, AT5G65274, AT5G65400, AT5G65445, AT5G65495, AT5G65570, AT5G65650, AT5G65660, AT5G65685, AT5G65750, AT5G65820, AT5G65860, AT5G65900, AT5G66000, AT5G66010,
AT5G66052, AT5G66120, AT5G66240, AT5G66470, AT5G66540, AT5G66550, AT5G66558, AT5G66560, AT5G66562, AT5G66564, AT5G66567, AT5G66720, AT5G66780, AT5G66815, AT5G66817, AT5G66980, AT5G67200, AT5G67390, AT5G67510, AT5G67540, AT5G67630, AT5G67640, ATA1, ATAN11, ATARCA,
ATAUX2-11, ATB BETA, ATB' BETA, ATB' GAMMA, ATCOAE, ATCSLB05, ATE1, ATERDJ2B, ATERDJ3A, ATERDJ3B, ATFP8, ATG10, ATG12A, ATG18D, ATG18H, ATG2, ATG6, ATG8B, ATG8D, ATGSTF13, ATH13, ATHAL3B, ATHB54, ATJ6, ATK5,
ATKRS-1, ATL5, ATMDAR2, AtMT4a, AtNug2, ATPC2, ATPMEPCRC, ATPUP13, ATRAD17, ATRBP45C, ATRPAC42, ATRX, ATRZ-1A, AtRZ-1b, AtRZ-1c, ATSAC1B, ATSERAT3;1, ATSMC2, AtSPO22, ATSTE14B, ATSTE24, ATSUV3, ATX1, ATX2, ATXR6,
AUD1, AUG3, AUG5, AUL1, AXR4, AZG2, BAG4, BAG6, BAT1, BAT5, BBC1, BBX12, BCCP2, BCP1, BCS1, BDG1, BETA-TIP, BETA-VPE, BGAL14, BGAL3, BGAL9, BGLU13, BGLU19, BGLU21, BGLU29,
BGLU3, BGLU33, BGLU7, bHLH115, bHLH38, bHLH39, BHLH92, BIOF, BIP1, BIP3, BIR6, BLH6, BLH7, BLI, BLOS2, BNS, BON3, BPC3, BPC4, BPM2, BPM6, BRCA1, BRH1, BRK1, BRL3,
BSM, BT2, BTF3, BTI1, BUB3.1, BUB3.2, bZIP16, BZIP17, bZIP23, BZIP28, bZIP42, bZIP43, bZIP68, BZO2H3, c-NAD-MDH3, C/VIF2, CA1, CA2, CAF1b, CAF2, CAM3, Cand8, CARA, CARAB-AK-LYS, CASP,
CASP1, CASP3, CASP5, CAT4, CAT5, CAT8, CAT9, CAX9, CB5LP, CBP20, CBP60G, CBR, CBSX3, CCP3, CCR1, CCT, CCX4, CDC20.1, CDC20.2, CDC20.4, CDC25, CDC27a, CDC48C, CDC5, CDKB1;2,
CDKC2, CDKC;1, CDKD1;1, CDKD1;3, CDT1B, CEL5, CF9, CFIM-25, CHAL, CHC1, CHI, CHR5, CHX2, CHX3, CHX6A, CI51, CID3, CID6, CID7, CIL, CIPK18, CIPK2, CIPK20, CIPK23, CKA2,
CKA3, CKB1, CKB2, ckl12, CKS2, CKX1, CKX4, CLC-A, CLC-B, CLC-F, CLE10, CLE13, CLE17, CLE27, CLE40, CLE44, CLE5, CLE6, CLE7, CLH1, CLPB4, CLPP3, CLPP5, CLUB, CMT3,
CNGC7, CNGC9, COP1, COP9, COPT6, COQ3, COR15A, COX19-2, CP29, CPB, cpHsc70-1, CPK1, CPK14, CPK17, CPK18, CPK19, CPK20, CPK22, CPK4, CPL1, CPL5, CPN10, CPN20, Cpn60alpha2, CPN60B,
Cpn60beta2, Cpn60beta3, CPR5, CPSF100, CPSF73-I, cPT5, cPT8, CPZ, CR88, CRF8, CRH1, CRK, CRK12, CRK13, CRK31, CRK5, CRK6, CRK8, CRL1, CRR1, CRT1, CRT1a, CRT1b, CRTISO, CRY3,
CSD1, CSDP1, CSK, CSLA10, CSLB02, CSLD1, CSN5A, CSN5B, CSP3, CSTF77, CuAO1, CUC1, CUC2, CUL1, CUL2, CUL3B, CUL4, CW9, cwINV4, CXE16, CXE18, CYB-1, CYCA3;4, CYCB1;4, CYCB1;5,
CYCB2;3, CYCB3;1, CYCD2;1, CYCH;1, CYCP1;1, cycp3;1, CYCP3;2, CYCP4;3, CYCT1;1, CYCT1;4, CYL1, CYP705A18, CYP705A21, CYP705A33, CYP705A4, CYP708A1, CYP710A4, CYP712A2, CYP714A1, CYP71A14, CYP71A21, CYP71A28, CYP71B30P, CYP71B31, CYP71B7,
CYP77A5P, CYP78A10, CYP79C2, CYP81D11, CYP81D3, CYP81D8, CYP81F2, CYP81K2, CYP82G1, CYP86A2, CYP86A8, CYP86C1, CYP86C4, CYP87A2, CYP94B1, CYP96A14P, CYP96A15, CYP96A9, DABB1, DBP1, DCF, DCI1, DCL1, DCP1, DCP5,
DCP5-L, DD11, DDB1A, DDB1B, DDL, DEG13, DEG14, DEG15, DEG4, DEK1, DEL2, DER2.1, DET3, DFC, DG1, DGK3, DGK7, DGL1, DHAR1, DHDPS1, DHS, DI21, DIC3, DIS1, DIS2,
DLAH, DML2, DMP7, DMR6, dNK, DOF2.4, DOF4.3, DOT1, DPBF2, DPMS1, DRB2, DRB4, DRIP1, DRL1, DRNL, DSI-1VOC, DSK2, DUF 10, DUF2, DUF7, DUO3, DUT1, DYT1, E1 ALPHA, EBF2,
ECT1, ECT2, ECT3, ECT4, ECT7, EDA1, EDA10, EDA14, EDA2, EDA25, EDA39, EDA41, EDA7, EDL2, EDL3, EFS, EGY3, EIF2, EIF2 BETA, EIF3A, EIF3C, EIF3E, EIF3G1, EIF3G2, EIF3K,
EIF4A-III, EIF4G, eIF6B, eIFiso4G1, eIFiso4G2, EIL3, EIN2, ELC, ELF4-L1, ELF4-L4, ELF6, ELF8, ELM1, EMB1025, emb1220, emb1345, emb1379, emb1427, EMB1444, emb1473, emb1507, EMB1674, emb1688, emb1703, EMB1789,
emb1796, emb1967, emb1974, EMB2001, emb2076, emb2171, emb2184, emb2204, EMB2217, EMB2219, EMB2261, EMB2271, EMB2296, emb2394, EMB2421, emb2458, EMB2656, EMB269, emb2726, emb2731, emb2734, EMB2745, EMB2753, EMB2757, EMB2762,
EMB2766, EMB2769, EMB2770, EMB2773, EMB2777, EMB2788, EMB2799, EMB3010, EMB3012, EMB3101, EMB3108, EMB3113, EMB3120, EMB3127, EMB975, EMF1, EMF2, EML3, EMS1, ENODL1, ENT4, EP1, ERA1, ERD4, ERD7,
ERF1, ERF1-1, ERF10, ERF104, ERF12, ERF15, ERF71, ESC, ESD4, ESR1, EXL3, EXL6, EXO70A2, EXO70A3, EXO70F1, EXO70H8, EXPA17, EXPB3, EXPB6, EXT10, EXT13, EYA, FACE2, FAD6, FAD7,
FAD8, FAF1, FAF3, FAF4, FAP3, FAR1, FAR6, FASS, FATB, FBA5, FBD1, FBR12, FBS3, FC2, FCLY, FDM2, FDM4, Fes1C, FEZ, FH4, Fh5, FHA2, FHIT, FIB, FIB1,
FIS2, FKBP53, FLA14, FLA17, FLA21, FLA3, FLC, FLD, FLS3, FLU, FMA, FOA1, FP3, FPS2, FRA1, FRI, FRS10, FRS11, FRS12, FRS3, FRS9, ftsh3, ftsh7, ftsh9, FtsHi1,
FTSZ1-1, FUC1, FUC95A, FUG1, FUS3, FUS6, FUT13, FZF, G18E, G2484-1, G3Pp4, G3Pp5, G6PD5, GA3OX4, GAD4, GAE5, GAI, GAPA-2, GAPC2, GAPCP-1, GATA15, GATA16, GATA19, GATA27, GATL10,
GAUT11, GAUT12, GB1, GBF2, GC1, GCD1, GCP1, GDC1, GDPD6, GDU2, GEX3, GFA2, GH3.17, GH3.9, GH9B14, GH9B9, GHR1, GIF3, GIL1, GIP1, GL2, GLIP2, GLIP6, GLN1;4, GLP10,
GLR2.3, GLR2.6, GLR2.7, GLR2.8, GLR3.4, GLTP3, GLX2-4, GLY3, GLYI4, GMI1, GNA1, GNC, GolS10, GONST5, GP ALPHA 1, GPAT1, GPAT2, GPAT6, GPX5, GR-RBP2, GR-RBP3, GR-RBP5, GRF10, GRF11, GRF4,
GRF5, GRP16, GRP23, GRP4, GRXS17, GSL10, GSL12, GSTF10, GSTF7, GSTF8, GSTL2, GSTU1, GSTU13, GSTU16, GSTU2, GSTU7, GT13, GTA2, GTC2, GTE3, GTE7, GTE8, GTG2, GTR1, GulLO3,
GUT15, GUT2, GYRA, HA4, HA7, HAC2, HAC4, HAC5, HAE, HAF01, HAI2, HAI3, HAM1, HAM2, HAP13, HAP6, HAT1, HAT22, HAT3, HB-7, HB20, HB21, HB22, HB24, HB28,
HB31, HB51, HCC2, HCD1, HD2B, HDA15, HDA3, HDA7, HDA9, HDG4, HDG7, HDR, HDT4, HEB2, HEC3, HEMC, HEMG2, HERK1, HESO1, HIPP20, HIRA, HIT3, HK3, HKL1, HMG2,
HSBP, HSC70-1, HSD5, HSF A4A, HSFA1D, HSFA6A, HSL1, HSP60, HSP60-2, HSP60-3A, HSP81-2, Hsp81.4, HT1, HTA8, HTB11, HTB4, HTR11, HUA1, HUB1, HUB2, I-2, IAA1, IAA12, IAA15, IAA16,
IAA29, IBM1, IBR5, IDH-III, IDL2, IDL4, IGMT1, ILL3, ILP1, ILR2, IMB1, IMD3, IMP4, IMPA-4, IMPA-5, IMPA-9, IMPL1, ING1, INH3, INO80, INP1, IPK2BETA, IPP2, IPT2, IPT9,
IQD1, IQD13, IQD24, IQD25, IQD7, IRE, IRE1-1, IRX1, ISPF, ISU1, ISU2, ISU3, ITPK1, IWS2, IYO, J20, JAC1, JAG, JAL23, JAZ12, JAZ4, JKD, JLO, JR1, KAK,
KAPP, KCS13, KCS16, KCS9, KEA2, KEG, KINESIN-12B, KIPK, KIWI, KNAT1, KNAT3, KNAT7, KNATM, KTF1, La1, LAC17, LACS4, LACS7, LACS9, LAP1, LAP6, LARP1a, LARP1c, LAS1, LATE,
LBA1, LBD18, LBD19, LBD28, LBD35, LBD38, LBD39, LCD, LCD1, LCR44, LCR46, LCR48, LCR5, LCR50, LCR51, LCR54, LCR55, LCV1, LD, LDA, LDL3, LEA7, LEJ1, LHCA2, LIF2,
LIG1, LINC2, LOB, LOG2, LOG5, LOH1, LOI1, LON4, LPA1, LPA2, LPAT5, LPP4, LPPgamma, LpxD2, LRE, LrgB, LSF2, LSH1, LSH3, LSH6, LSH8, LSM1B, LSM6A, LSM6B, LSM8,
LSMT-L, LST8-1, LST8-2, LSU3, LTL1, LUH, LUL2, LUT1, LWD2, LYC, LYK3, LYM1, LYM3, MAC3B, MAC5A, MAC5B, MAMI, MAML-4, MAP65-1, MAP65-2, MAP65-5, MAP70-3, MAPKKK20, MBD11, MBD3,
MBD5, MBD6, MBD9, MC9, MCC1, MCM10, MCM8, MCT1, MEA, MED10A, MED8, MEE12, MEE13, MEE15, MEE18, MEE22, MEE26, MEE27, MEE29, MEE39, MEE40, MEE45, MEE5, MEE60, MEF1,
MEF20, MEF21, MEF22, MEI1, MEK1, MES17, MES8, MET1, MET18, MFDX2, Mfl1, MFP1, MGL, MGP1, MGP4, MGT4, MGT6, MGT7, MIF1, MIF2, MIF3, MIM, MINE1, MIR156b, MIR156c,
MIR156e, MIR157a, MIR157c, MIR157d, MIR158a, MIR158b, MIR159a, MIR159b, MIR160a, MIR161, MIR164a, MIR166a, MIR166b, MIR166c, MIR166d, MIR166e, MIR166g, MIR167a, MIR167b, MIR168a, MIR169m, MIR169n, MIR171a, MIR172b, MIR172c,
MIR172d, MIR319a, MIR319b, MIR319c, MIR393a, MIR394a, MIR394b, MIR395e, MIR395f, MIR396a, MIR402, MIR408, MIR771, MIR774a, MIR775, MIR776, MIR778, MIR779, MIR827, MIR829, MIR830, MIR840, MIR844, MIR845a, MIR845b,
MIR853, MIR858a, MIR859, MIR864, MIR866, MIRO1, MK, MKK10, MKK8, MKS1, ML3, MLH1, MLH3, MLO4, MLO5, MLS, MMH-1, MMT, MMZ1, MNS2, MORF9, MOS1, MOS11, MOS6, MPK11,
MPPalpha, MPPBETA, MRD1, MSD1, MSH1, MSL2, MSL3, MSL6, MSP2, MSRB2, MTA, MTACP-1, mtACP2, mtHsc70-1, MTHSC70-2, mtLPD2, MTM1, MTSSB, MUB1, MUB2, MUB4, MUR3, MUTE, MYB10, MYB102,
MYB11, MYB111, MYB117, MYB118, MYB16, MYB20, MYB21, MYB22, MYB26, MYB32, MYB36, MYB43, MYB49, MYB50, MYB52, MYB53, MYB67, MYB69, MYB7, MYB81, MYB92, MYR2, NAC014, NAC015, NAC016,
NAC017, NAC020, NAC027, NAC038, NAC050, NAC058, NAC062, NAC080, NAC089, NAC090, NAC099, NAC101, NAC13, NAC2, NACA2, NADK3, NADP-ME3, NAF1, NAGK, NAKR1, NAP12, NAP1;2, NAP5, NAP57, NAS2,
NAS3, NAT12, NBR1, NCLPP7, NDA1, NDB1, NdhU, NDPK1, NEK4, NERD, NET2C, NF-YA6, NF-YB1, NF-YB3, NF-YC9, NFD1, NFD5, NFS1, NFU4, NG1, NGA1, NHL2, NHX6, NiaP, NIP2,
NLM1, NOA1, NOP10, NOP56, NOV, nPAP, NPC1, NPC2, NPQ6, NPR4, NPX1, NPY2, NRB4, NRP1, NRP2, NRPA1, NRPA2, NRPB1, NRPB10, NRPB2, NRPB4, NRPB7, NRPB8B, NRPC1, NRPD2A,
NRPD4, NRT2:1, NSF, NSH4, NSN1, NTH2, NTL9, NTMC2T4, NTMC2T5.2, NTRA, NUA, NUC-L1, NUC-L2, NUDT10, NUDT11, NUDT16, NUDT2, NUDT6, NUDT7, NUP1, NUP155, NVL, NYC1, OBP1, OBP2,
OCT5, OEP7, OFP14, OFP4, OLEO1, OLI2, OMR1, OPCL1, OPT2, ORA59, ORC2, ORP4A, OSB4, OSH1, OTC, OVA9, OXA1, P40, PAB1, PAB4, PAB8, PAE1, PAHX, PAI1, PAI3,
PAL4, PANK1, PAP28, PARP1, PBB1, PBCP, PBF1, pBRP2, PBS2, PCFS4, PCN, PCNA1, PDC2, PDC3, PDCB5, PDE149, pde194, PDE247, PDE312, PDE320, PDE340, PDF1, PDF1.2c, PDF1.5, PDF2,
PDF2.5, PDLP4, PDR2, PDV2, PELPK1, PEN3, PEP, PEPKR2, PEPR1, PERK11, PERK5, PES1, PETE1, PEX11A, PEX19-1, PEX19-2, PEX3, PEX4, PEX6, PEX7, PFD1, PFD3, PFL, PFS2, PGL1,
PGL2, PGL34, PGPS2, PGR5, PGY1, PHB4, PHB5, PHIP1, PHL1, PHP, PHR1, PHT3;1, PHT4;6, PHYC, PI-4KBETA1, PIA1, PIMT1, PIMT2, PIN7, PIP1;4, PIP1C, PIP2;8, PIP3, PIP5K2, PIPK11,
PIRL3, PIRL9, PKDM7D, PKS4, PKT4, PLC1, PLC2, PLDALPHA3, PLDP2, PLIM2c, PLS, PMD1, PMD2, PME1, PME31, PME38, PMEAMT, PMH1, PMH2, PMI2, PMM, PMP, PMS1, PMSR4, PNM1,
PnsB3, PnsB5, PnsL3, POK, POLA3, POLD3, POLGAMMA1, POLH, POM1, POR, PP2-A4, PP2-B10, PP2-B15, PP2A, PP2A-2, PP2A-3, PP2A-4, PP5.2, PPAN, PPD1, PPL1, PPR336, PPR40, PPR596, PPX1,
PPX2, PR5, PRA1.G2, PRH75, PRL1, PRMT10, PRMT11, PRMT1A, PRMT6, PRORP1, PRP3, PRP39, PRP40A, PRP40C, PRR7, PRT6, PRX52, PSAE-2, PSAG, PSAK, PSAL, PSBQA, PSBTN, PSD1, PSRP6,
PTAC12, PTAC5, PTAC6, PTAC9, PTB2, PTP1, PUB17, PUB22, PUCHI, PUM1, PUM13, PUM14, PUM2, PUM23, PUM24, PUP15, PUP5, PUP9, PUR4, PUR5, PUR7, PUT5, PWD, PWP2, PYD4,
PYR4, PYRB, QKY, QUL2, QWRF4, RA-5, RAB6A, RABA2b, RABA4D, RABA5d, RAC6, RACK1B_AT, RACK1C_AT, RAD23A, RAD23B, RAD52-1, RAE1, RALFL19, RALFL27, RALFL30, RALFL34, RanBPM, RANGAP1, RAP74, RAPTOR1,
RAT5, RBL, RBL6, RBOHA, RBOHB, RBP45B, RBP47B, RBP47C, RBP47C', RBR1, RCY1, RDM1, RDM4, RECA2, RECA3, RECQSIM, REV1, RFC1, RGA1, RGD3, RGF9, RGLG3, RGTA2, RH36, RH39,
RHC1A, RHD6, RHF2A, RHL2, RHS18, RID3, RIN13, RIP1, RIP4, RIPK, RKD5, RLK4, RLK902, RLM1, RLM3, RLP12, RLP27, RLP3, RLP54, RLT2, RMI1, RNL, RNR1, RNR2A, ROC2,
ROC3, ROC4, ROC5, ROC7, ROS4, RP1, RPA, RPA1A, RPA70C, RPC14, RPF3, RPI2, RPK2, RPL12-B, RPL16A, RPL18, RPL18AA, RPL23AB, RPL24A, RPL27, RPL27AB, RPL34, RPL3B, RPL5B, RPL9,
RPN12b, RPN5B, RPN8A, RPS10, RPS10B, RPS11-BETA, RPS13A, RPS15, rps15ab, RPS15AD, RPS17, RPS18C, RPS2, RPS5A, RPS5B, RPS6, RPT2b, RR12, RRA1, RRA2, RRA3, RRC1, RRG, RRP4, RRP41L,
RRP45a, RS27A, RS2Z32, RS2Z33, RS41, RSH2, RSH3, RSH4, RST1, RSW3, RSZ22, RSZ22a, RTE1, RTFL10, RTFL15, RTFL7, RTM3, RTNLB3, RUB1, RUG1, RUS5, RWP1, S1P, SAC52, SAE2,
SAF1, SAG24, SAMBA, SAMDC, SAP, SAP130a, SAP130b, SAPX, SAR1, SAR3, SAUR9, SBI1, SBP1, SBT4.12, SCL21, SCL28, SCL30, SCL30A, SCN1, SCO2, scpl17, scpl18, scpl23, scpl25, scpl26,
scpl31, SCPL32, scpl37, scpl6, SCRL23, SCRL26, SCRL6, SDC, SDG16, SDG2, SDG20, SDG25, SDG38, SDH6, SDIR1, SDRB, SE, SEC, SEC15A, SEC5B, SEC8, SEF, SELT, SEN2, SEP2,
SEP3, SERAT1;1, SERAT3;2, SETH5, SEX4, SFR6, SGA2, SGS3, SHB, SHB1, SHI, SHM1, SHM7, SHN1, SHN2, SHN3, SHS1, SHT, SIGC, SIZ1, SK13, SK21, SK3, SK41, SK42,
SKIP, SKIP4, SKIP5, SKP1, sks9, SLAH1, SLO1, smB, SMB, SMC2, SMC5, SMC6A, SmD3, SMG7, SMP2, SMU1, SNF4, SNF7.2, SNI1, SNL4, SNL5, SNL6, SNM1, SNOR111, SNOR30,
SNOR37-2, SNOR77, SNRK2.1, SNRK2.3, SNRNP-G, SNX2a, SOB3, SOFL1, SOT16, SOT17, SOT18, SOUL-1, SP1L5, SPA3, SPDS2, SPI, SPL2, SPL5, SPP, SPP1, SPP2, SPPA, SPPL1, SPPL5, SQE6,
SQN, SQS1, SR, SR34, SR34a, SR34b, SRD2, SRF1, SRFR1, SRPK4, SRS4, SRT1, SRX, ST4C, STH, STO, STP12, STP7, STRS2, STV1, STY1, STY2, STY8, STZ, SUB1,
SUC8, SUE4, SULTR1;2, SULTR1;3, SUMO1, SUN2, SUO, SURF1, SUS2, SUT2, SUVH1, SUVH3, SUVR4, SVB, SVL2, SWEET10, SWEET11, SWI2, SWI3A, SWI3C, SWP, SYCO ARATH, SYD, SYN1, SYN3,
SYN4, SYNC1, SYP112, SYP124, SYP125, SYP42, SYP73, TAF11, TAF14, TAF15b, TAF8, TAFII15, TAFII21, TAP46, TAS1B, TAS1C, TAS2, TASIR-ARF, TBL31, TBL36, TCH2, TCP1, TCP11, TCP12, TCP16,
TCP17, TES, TET3, TEX1, TFIIB, TFIIIA, TFIIS, TGA7, TGG1, TGG2, THH1, THO2, THO7, Tic20-IV, Tic20-V, Tic22-III, TIC40, TIF3H1, TIL1, TIL2, TIM10, TIM13, TIM17-3, TIM23-1, TIM23-2,
TIM23-3, TIP4;1, TK1b, TLL1, TLP3, TLP4, TLP5, TMN6, TMT3, TO1, TO2, TOC159, TOC33, TOC34, TOC64-III, TOC75-I, TOM1, TOM20-2, TOM20-4, TOM22-I, TOM22-V, TOM40, TON1A, TOP1BETA, TOP3A,
TOP6B, TOZ, TPK2, TPPC, TPPF, TPR13, TPR15, TPR2, TPR3, TPR5, TPR8, TPS11, TPS13, TPX2, TRANS11, TRB2, TRE1, TRFL10, TRIP-1, TRM10, TRM11, TRM31, TRM9, TRX5, TRZ4,
TSC10A, TSK, TSL, TSO2, TT1, TT7, TTA2, TTL, TTR1, TUA3, TUA5, TUB2, TUB3, TUB4, TUB5, TUBG1, U1-70K, U1.5, U1A, U2A', U2AF35B, U49.1, U6acat, UBA1, UBA2A,
UBC11, UBC12, UBC2, UBC22, UBC3, UBC30, UBC31, UBL5, UBP1, UBP10, UBP14, UBP15, UBP16, UBP17, UBP20, UBP21, UBP22, UBP24, UBP25, UBP9, UBQ1, UBQ3, UBQ5, UBQ6, UBQ7,
UBQ8, UBQ9, UCN, UCNL, UGT71B8, UGT71C5, UGT85A1, UGT87A2, UKL4, ULP1A, ULP1D, ULT2, UMAMIT1, UMAMIT17, UMAMIT4, UND, UNE14, UNE17, UPB1, UPF3, UPL2, UPL4, UPL6, UPM1, UPP,
UREF, URH2, URO, UVR8, UXS5, VAMP724, VCR, VCS, VDAC1, VEL2, VGDH2, VHP2;2, VIIIA, VIM1, VIP2, VND1, VP2, VPS2.3, VPS20.2, VPS28-1, VPS46.1, VPS9A, VSR1, VSR7, VTE1,
WAK1, WAT1, WDR55, WDR5a, WDR5b, WIH3, WIP1, WIP4, WNK6, WOX12, WOX14, WOX2, WR3, WRKY13, WRKY24, WRKY28, WRKY42, WRKY51, WRKY56, WRKY57, WRKY59, WRKY7, WTF9, XBAT33, XBCP3,
XDH2, XI-I, XIE, XLG1, XPB2, XRN2, XTH1, XTH3, XTH30, XXT5, YAB5, YAO, YSL2, YUC10, YUC3, YUC7, YY1, ZAT, ZAT6, ZCF125, ZCF61, ZF3, ZFP1, ZFP10, ZFP11,
ZFP2, ZFP3, ZFP5, ZIFL1, ZIM, ZIP12, ZIP3, ZIP7, ZIP8, ZIP9, ZW2
